microRNA set: CD109
Species: Homo sapiens
Database: miEAA, miRTarBase mature

microRNAs (10):
- hsa-miR-1-3p
- hsa-miR-103a-2-5p
- hsa-miR-1199-5p
- hsa-miR-155-5p
- hsa-miR-186-3p
- hsa-miR-3124-3p
- hsa-miR-4482-3p
- hsa-miR-449b-3p
- hsa-miR-6751-3p
- hsa-miR-6807-5p
